C11orf16 (Homo sapiens): relations recorded in curated interaction databases

C11orf16 interacts with BRD1 (BioGRID) [PMID 31753913]; CATSPER1 (BioGRID) [PMID 32296183]; CYSRT1 (BioGRID) [PMID 32296183]; EWSR1 (IntAct/BioGRID/HPRD) [PMID 16189514]; FBXO7 (BioGRID) [PMID 27503909]; HOXA1 (BioGRID) [PMID 32296183]; KRTAP19-2 (BioGRID) [PMID 32296183]; KRTAP19-5 (BioGRID) [PMID 32296183]; KRTAP19-6 (BioGRID) [PMID 32296183]; KRTAP19-7 (BioGRID) [PMID 32296183]; KRTAP6-1 (BioGRID) [PMID 32296183]; KRTAP7-1 (BioGRID) [PMID 32296183]; KRTAP8-1 (BioGRID) [PMID 32296183]; SMYD1 (IntAct/BioGRID) [PMID 23455924].